Organism: Dictyostelium discoideum
Source: Gene Ontology annotations
Aspect: cellular component
Evidence codes: IBA biological aspect of ancestor; ISS sequence or structural similarity

Genes annotated directly (2):
- DDB_G0293234 (N-acetyltransferase, non-catalytic subunit): part of, ISS; IBA
- nat5 (N-acetyltransferase 5): part of, IBA

GO term: NatB complex
A conserved complex that catalyzes the transfer of an acetyl group to the N-terminal residue of a protein acceptor molecule that has a Met-Glu, Met-Asp, Met-Asn, or Met-Met N-terminus. In Saccharomyces the complex includes Nat3p and Mdm20p.
Identifier: GO:0031416
Synonyms: N-terminal acetyltransferase B complex
Parent terms: is a N-terminal protein acetyltransferase complex
